Pronolagus saundersiae: curated Gene Ontology annotations
Source: UniProt-GOA
Evidence codes: ISS sequence or structural similarity

mitochondrial inner membrane (cellular component, GO:0005743)
- MT-CYB (Cytochrome b): located in, ISS
